Transcription factor: TFDP3 (transcription factor Dp family member 3)
Species: Homo sapiens
Database: TFLink, small- and large-scale evidence

Targets (2):
MAP1LC3B E2F1
